hypothalamus
Homo sapiens, Harmonizome dataset TISSUES Curated Tissue Protein Expression Evidence Scores

The ventral part of the diencephalon that forms the floor and part of the lateral wall of the third ventricle. Anatomically, it includes the preoptic area, optic tract, optic chiasm, mammillary bodies, tuber cinereum, infundibulum, and neurohypophysis, but for physiological purposes the neurohypophysis is considered a distinct structure. The hypothalamus may be divided into five regions or areas (area hypothalamica rostralis, area hypothalamica dorsalis, area hypothalamica intermedia, area hypothalamica lateralis and area hypothalamica posterior) or into three longitudinal zones (periventricular zone, medial zone, and lateral zone). The hypothalamic nuclei constitute that part of the corticodiencephalic mechanism that activates, controls and integrates the peripheral autonomic mechanisms, endocrine activity, and many somatic functions, e.g., a general regulation of water balance, body temperature, sleep, and food intake, and the development of secondary sex characteristics. The hypothalamus secretes vasopressin and oxytocin, which are stored in the pituitary, as well as many releasing factors (hypophysiotropic hormones), by means of which it exerts control over functions of the adenohypophysis. (BRENDA Tissue and Enzyme Source Ontology, BTO_0000614)

Set type: tissue
Association: protein-tissue associations by integrating evidence from manual literature curation
Measurement: association by literature curation

Genes (113):
ACOT13, ACTR10, APLN, ARIH2, ARPP21, ARV1, ASTE1, ATP6AP2, ATP6V1A, ATP6V1H, ATXN10, BDH2, BEX1, CAB39, CCNDBP1, CERS1, CHRNA2, CHTOP, CMPK1, COMMD5, COX11, CRYL1, DBNDD2, DPP10, ECHDC1,
EIF1AX, EIF2AK1, ELAVL4, EMC7, ENOPH1, EPM2A, ERGIC1, ESD, FAAP20, FBXL15, GABARAP, GPR61, HADHB, HEPN1, HP1BP3, HYI, IFT80, INO80C, INSIG2, KCNF1, KISS1R, KIZ, KLF12, KLHL2, LIMA1,
LRTM1, LSM2, LSM4, MATR3, MFSD12, MRPL57, MSRA, NADK, NDUFAF2, NDUFB6, NDUFB7, NMB, NPL, NSG2, NXPH3, P2RY12, PCID2, PDLIM2, PEBP1, PEMT, PGM1, PHC2, PITHD1, PMCH, POGLUT1,
PPP2R2B, PRDX2, PRUNE2, PSMB5, RABAC1, RAPGEF4, RBM11, RCN3, REPS2, RPL17, RPL19, RPP21, SAP18, SCRN1, SCYL1, SIAE, SLC11A2, SLC25A37, SLC38A1, SLC5A7, SPSB3, STOM, SULT4A1, TAFA5, TAGLN3,
TDRKH, TMEM126B, TMEM165, TMEM17, TMSB4Y, TPK1, UBE2E1, UCMA, UIMC1, VTI1B, WSB1, ZC3H15, ZFAND6
